YSL
Danio rerio, FishEnrichr library Phenotype GeneRIF

Set type: genes linked to the term through PubMed papers that mention both

Genes (11):
hspb12, hspb7, map9, mcoln1a, mcoln1b, mxtx2, nanog, ndr1, ndr2, pmaip1, slc3a2a
